iModulon: ComA iModulon
Species: Bacillus subtilis 168
Database: iModulonDB, dataset modulome
Regulator: ComA
Category: Cellular Processes
Overlap with the known regulon: precision 29%, recall 24%
Method: independent component analysis of an RNA expression compendium
Expression variance explained: 0.06%

Member genes:
- BSU_02585: hypothetical protein
- phrC (BSU_03780): phosphatase (RapC) regulator / competence and sporulation stimulating factor (CSF)
- yczM (BSU_03788): unknown
- fbpB (BSU_04530): [[protein|F899F1EE27E6D503BCC06BC52E3C7FD80B8EF725]]-regulated basic protein, acts as RNA chaperone for [[protein|CE542AE1A32CCD1ABB259E6159F7A37A8078E189]], response to iron limitation [Function unknown]
- phrI (BSU_05020): phosphatase (RapI) regulator
- sscB (BSU_09959): spore and germination protein
- phrA (BSU_12440): phosphatase ([[protein|25D89EF3C4D57B3E6F9AB0210029651F74356906]]) inhibitor
- BSU_13545: hypothetical protein
- ykzV (BSU_14569): unknown
- BSU_14568: putative antitoxin
- ylzH (BSU_15069): unknown
- phrK (BSU_18920): phosphatase ([[protein|C8BF3815578293542D14811C60F4CA78AACF73EB]]) regulator
- BSU_19915: hypothetical protein
- BSU_21925: hypothetical protein
- antE (BSU_25220): unknown
- rapE (BSU_25830): response regulator aspartate phosphatase
- yrzQ (BSU_27468): unknown
- degQ (BSU_31720): pleiotropic regulator
- yvzH (BSU_35679): unknown
- ywzF (BSU_36669): unknown
- phrF (BSU_37470): phosphatase (RapF) regulator
